Mesenchymal cell, Biliary tract
Mus musculus, CellMarker 2.0

Cell Ontology: CL:0008019
Papers: Hedgehog Signaling Demarcates a Niche of Fibrogenic Peribiliary Mesenchymal Cells. Gastroenterology 2020 (PMID 32289375)
Tissue: Biliary tract
Condition: normal

Marker genes (1):
- Gli1 (GLI-Kruppel family member GLI1): experiment (PMID 32289375)
